Organism: Mus musculus
Source: TransmiR v3, ChIP-seq

Level 1: binding at a predicted promoter (1):
- mmu-mir-101c

Transcription factor: Safb2 (scaffold attachment factor B2)
